Organism: Mus musculus
Source: Enrichr library MGI Mammalian Phenotype Level 4 2024
Set type: genes associated with a phenotype
Resource: http://www.informatics.jax.org/

Genes (10):
Nodal Pkd2 Zic3 Tgif1 Pierce1 Anks6 Enkur Dnaaf4 Invs Bicc1

Gene list: Situs Ambiguus MP:0002767
